rno04110 Cell cycle
Rattus norvegicus, miEAA, miRWalk Pathways mature

microRNAs (18):
- rno-miR-30a-5p
- rno-miR-15a-5p
- rno-miR-30b-5p
- rno-miR-322-5p
- rno-miR-23b-3p
- rno-miR-30d-5p
- rno-miR-18a-5p
- rno-miR-30e-5p
- rno-miR-30c-5p
- rno-miR-29a-3p
- rno-miR-222-3p
- rno-miR-98-5p
- rno-miR-221-3p
- rno-let-7a-5p
- rno-miR-146a-5p
- rno-miR-34a-5p
- rno-miR-208a-3p
- rno-miR-16-5p
